Organism: Homo sapiens
Source: Harmonizome dataset HPO Gene-Disease Associations
Set type: phenotype
Association: gene-phenotype associations by mapping disease genes to disease phenotypes
Measurement: association by data aggregation

Genes (7):
- FGG (fibrinogen gamma chain)
- FGB (fibrinogen beta chain)
- XIAP (X-linked inhibitor of apoptosis)
- STX11 (syntaxin 11)
- PRF1 (perforin 1)
- FGA (fibrinogen alpha chain)
- UNC13D (unc-13 homolog D)

Gene set: abnormality of circulating fibrinogen
An abnormality of the level of activity of circulating fibrinogen. (Human Phenotype Ontology, HP_0011898)
Link: http://compbio.charite.de/hpoweb/showterm?id=HP:0011898
